OLAH (Homo sapiens): relations recorded in MSigDB transcription factor motif sets

OLAH has its expression controlled by E4F1; ESR1; ESRRA; LEF1; MYOG; NFE2L2; NHLH1; REPIN1; SOX9; SP1; TCF3; TFAP4.